# regulation of cell shape

Organism: Caenorhabditis elegans
Source: Gene Ontology annotations
Aspect: biological process
Evidence codes: IBA biological aspect of ancestor; IGI genetic interaction; IMP mutant phenotype

Any process that modulates the surface configuration of a cell.

Genes annotated directly (4):
- alr-1 (Homeobox ARX homolog alr-1): involved in, IMP (occurs in amphid socket cell) PMID:16055504
- let-502 (Rho-associated protein kinase let-502): involved in, IMP PMID:9042856
- pdi-3 (Protein disulfide-isomerase): involved in, IGI with dpy-18 PMID:12424233
- sax-1 (Serine/threonine-protein kinase sax-1): involved in, IMP PMID:10982409

Genes annotated directly: involved in, IBA (6):
- ced-10 (Ras-related protein ced-10)
- erm-1 (Moesin/ezrin/radixin homolog 1)
- nfm-1 (FERM domain-containing protein)
- plx-2 (Plexin-2)
- rac-2 (Ras-related protein rac-2)
- Y71H2AM.12 (Ras-related protein Rab-18)

Further genes annotated to more specific terms (4):
- apr-1 (Adenomatous polyposis coli protein;Adenomatous polyposis coli protein-related protein 1)
- pat-6 (Paralyzed arrest at two-fold protein 6)
- nmy-1 (Myosin-11)
- nmy-2 (Myosin-11)

Identifier: GO:0008360
Parent terms: is a regulation of cell morphogenesis; is a regulation of biological quality
Child terms with annotated genes: regulation of embryonic cell shape (3); establishment or maintenance of cell polarity regulating cell shape (1)
